Organism: Rattus norvegicus
Source: NCI-Nature Pathway Interaction Database, Enrichment Map gene sets
Note: members projected from human orthologs

Genes (28):
Plcb1, Fos, Shbg, Plcg2, Rac1, Pelp1, Map2k1, Gnao1, Gnai1, Plcg1, Plcb3, Gnaz, Ptk2, Hras, Src, Gnrh1, Mapk1, Mapk3, Creb1, Raf1, Gnb1, Akt1, Plcb2, Gnai3, Ar,
Gnai2, Pik3r1, Map2k2

Pathway: Nongenotropic Androgen signaling
